Organism: Mus musculus (genes given as human orthologs)
Source: Harmonizome dataset MPO Gene-Phenotype Associations
Set type: phenotype
Association: gene-phenotype associations from phenotyping studies of knockout mice
Measurement: association by various assays depending on phenotype

Genes (46):
ADIPOQ, ADRB2, AGER, AGTR2, CAMK4, CCR2, CD47, CD68, CEBPB, CLCN7, CRY2, CSF1, CTSK, ESRRA, FOS, GALNT3, GATA1, GPR55, GSK3B, HCST, HIVEP3, HTRA1, IL20RA, JDP2, LEPR,
LRRK1, NBR1, NCOR2, NFE2, NOS1, NOS2, PER2, PLCG2, PTPN2, PTPRE, PYY, SBNO2, SIGLEC15, SOST, STAT1, TMEM64, TNFRSF11A, TNFSF11, TYROBP, VDR, XYLT1

Set: increased bone volume
increased amount of space occupied by bone tissue in the skeleton (Mammalian Phenotype Ontology, MP_0010875)
Link: http://www.informatics.jax.org/searches/Phat.cgi?id=MP:0010875
